# Siddiqi syndrome

Organism: Rattus norvegicus
Source: Alliance of Genome Resources disease annotations
Evidence codes: IEA electronic annotation

A lipid storage disease that is characterized by global developmental delay, early-onset progressive sensorineural hearing impairment, regression of motor skills, dystonia, poor overall growth, and low body mass index and that has material basis in homozygous or compound heterozygous mutation in the FITM2 gene on chromosome 20q13.

Associated genes (2):
- Fitm1 (fat storage-inducing transmembrane protein 1): implicated via orthology, IEA based on Fitm (Dme)
- Fitm2 (fat storage-inducing transmembrane protein 2): implicated via orthology, IEA based on FITM2 (Hsa), Fitm (Dme)

Identifier: DOID:0081273
Synonyms: deafness, dystonia, developmental delay, and poor growth; FITM2-RELATED CONDITION; SIDDIS
Parent terms: is a dystonia; is a Growth Disorders; is a Developmental Disabilities; is a Deafness; is a lipid storage disease
